GO term: hypoxanthine phosphoribosyltransferase activity
Species: Xenopus laevis
Database: Gene Ontology annotations
Description: Catalysis of the reaction: IMP + diphosphate = hypoxanthine + 5-phospho-alpha-D-ribose 1-diphosphate.
Identifier: GO:0004422
Parent terms: is a purine phosphoribosyltransferase activity
Aspect: molecular function
Evidence codes: IEA electronic annotation

Genes annotated directly (3):
- hprt1.L (hypoxanthine phosphoribosyltransferase 1 L homeolog): enables, IEA
- hprt1.S (hypoxanthine phosphoribosyltransferase 1 S homeolog): enables, IEA
- prtfdc1.L (phosphoribosyl transferase domain containing 1 L homeolog): enables, IEA
